microRNA set: HESX1
Species: Homo sapiens
Database: miEAA, miRTarBase mature

microRNAs (2):
hsa-miR-192-5p hsa-miR-215-5p
